ZBED6 (zinc finger BED-type containing 6)
Homo sapiens, ChEA3 tissue library, skin

Content: genes co-expressed with the factor in samples of this tissue

Co-expressed genes (300):
BIRC6, ZNF460, SLC2A3P4, NOTCH2NLA, TIGD1, ASH1L, KMT2C, RP11-674I16.1, SMG1, METTL21AP1, RIC1, MON2, SMG1P1, CEP350, USP34, UBR5, BLTP1, RP11-17E4.1, RP11-124L9.2, HERC1, AKAP13, ZNF75BP, SMG1P3, UBR4, PCNX1,
ZNF207, MACF1, RNF169, KMT2A, NR2C2, WASH5P, UTRN, ZZEF1, RBM39, SMG1P5, BOD1L1, CHD2, NKTR, TAOK1, MTCO1P28, NF1, SCAF11, VPS13C, RBM5, TAS2R3, NFAT5, VPS13D, THADA, PDHA1P1, TAS2R30,
RP11-392O18.2, FRYL, SPDYE16, ZNF638, ATM, SPG11, HAPSTR1, DENND4C, RP11-848G14.5, ATR, ZBTB37, CEP192, MED13L, SMAD2, ERCC6L2, BRAF, CHD6, VMP1, RP11-635N19.2, GPR79P, AVL9, HELZ, NAIP, BRWD1, USP24,
PDSS1P1, ERVW-1, SYNE1, AP000769.1, CRYBG3, DOCK1, WDFY3, SETX, B4GALNT2, OGT, CYB5R4, RALGAPA1, RBM15, HECTD4, ZNF776, RP11-445J14.1, DYNC2H1, MYCBP2, HECTD1, CCDC125, KDM4C, TANC2, PLCG2, ARFGEF2, RICTOR,
RSRC2, PHF3, UNC80, NBPF1, ANKRD17, MEGF11, ARHGEF12, WDR26, POLR2J2, APOL4, OR6L2P, ZNF562, TRIP12, GOLGB1, BTAF1, HUWE1, LRBA, INTS6, GPATCH2L, TOGARAM1, PARP8, AGO3, NBPF19, PARGP1, STAG3,
DOCK4, TRRAP, RP11-767L7.2, MED13, ITPR2, SBF2, SPAG9, SAMM50P1, PPFIBP1, RP5-916O11.3, KDM3A, DDX17, CHD9, SLC5A3, NIPBL, SECISBP2L, ZNF621, TCP11L2, WDR7, DDX6, MYO9A, ANKRD50, AC096921.2, RP11-9J18.1, MKLN1,
RGPD5, SMCHD1, AKAP9, MYSM1, DNHD1, AL023806.1, CFLAR, MGA, CPLANE1, ANKRD36, SYNE2, DMXL1, RLIM, DIS3, NBPF10, VPS13A, TAS2R9, ARHGAP5, FAT1, RBM33, NDUFB5P2, WTIP, TRA2B, GADL1, TUBB1,
HMBOX1, NUDT19P4, U51561.1, ZNF780B, STARD9, STAG3L5P, CTD-2553L13.7, SRGAP2, UHRF2, VWA8, POLR2J3, DOP1A, RP11-212D19.5, TTC14, PEAK1, PIK3C3, SEBOX, SFMBT2, FNDC3A, RAPGEF6, FNBP4, AOPEP, NSD1, DMTF1, WDR27,
MBNL1, VENTXP6, CEP68, PHYKPL, NBAS, MPV17L, UGGT2, ZEB2, ALK, ARHGAP10, LNPEP, AHR, RP11-508N12.3, RP11-46I1.2, RP11-384B12.3, SPATA31G1, TUT4, NBPF5P, NCOR1, ZNF655, DYNC1H1, TBC1D8, TNRC6A, TMTC2, PPP1R1AP1,
GIGYF2, SYNRG, RP11-613F22.6, SDHCP3, CHD1, PCM1, SLC16A6P1, FNTA, WDFY2, ANKHD1, PHF14, RP11-719K4.7, RP11-252A24.2, LRCH3, PHF20L1, KANK1, AC009310.1, ATXN1, RALGAPB, KCNB1, CLK3, BMS1P22, GOLGA2P11, STAG1, SSH2,
AHNAK, RANBP2, RP11-1023L17.1, RSRP1, ZFYVE26, ELMO1, RP11-322D14.1, KRT18P31, SNX18P3, SOX5, RIF1, MYH1, SIK2, TRPS1, ACOT11, LAMA2, JMJD1C, NUFIP2, EDDM3CP, SMG1P2, SLFNL1, DDX5, PLEKHM1P1, AACSP1, URB1,
MCCD1, CTD-2269E23.3, IGFL4, ZNF417, DUXAP9, MAML2, MYH4, RP11-335E8.1, RP11-601H16.1, ZNF587, OR10D3, SUCLG2P4, VCPIP1, RP11-188C12.2, SUCLA2P2, MYH13, DPY19L3, AC073091.2, SPICE1, AP000347.2, RGPD8, OR52D1, RNF213, LRRC37A2, TUBB8P1
